Set: post-anal tail morphogenesis
Species: Homo sapiens
Database: Harmonizome dataset GO Biological Process Annotations 2015
Description: The process in which a post-anal tail is generated and organized. A post-anal tail is a muscular region of the body that extends posterior to the anus. The post-anal tail may aid locomotion and balance. (Gene Ontology, GO_0036342)
Link: http://amigo.geneontology.org/amigo/term/GO:0036342
Set type: biological process

Genes (20):
- AXIN1 (axin 1)
- CHST11 (carbohydrate sulfotransferase 11)
- DCHS1 (dachsous cadherin-related 1)
- EPHA2 (EPH receptor A2)
- FGF3 (fibroblast growth factor 3)
- FZD3 (frizzled class receptor 3)
- HES7 (hes family bHLH transcription factor 7)
- IFT54 (intraflagellar transport 54)
- LRP6 (LDL receptor related protein 6)
- PALB2 (partner and localizer of BRCA2)
- RIPPLY2 (ripply transcriptional repressor 2)
- SFRP2 (secreted frizzled related protein 2)
- SFRP5 (secreted frizzled related protein 5)
- SP5 (Sp5 transcription factor)
- TBXT (T-box transcription factor T)
- TCF15 (transcription factor 15)
- TP63 (tumor protein p63)
- VANGL2 (VANGL planar cell polarity protein 2)
- WNT3A (Wnt family member 3A)
- WNT5A (Wnt family member 5A)
